Disease: epidermolysis bullosa with congenital localized absence of skin and deformity of nails
Species: Rattus norvegicus
Database: Alliance of Genome Resources disease annotations
Description: An autosomal dominant dystrophic epidermolysis bullosa characterized by severe blistering of skin and mucous membranes, congenital absence of skin on the lower extremities and congenital absence or deformity of nails that has material basis in heterozygous mutation in the COL7A1 gene on chromosome 3p21.31.
Identifier: DOID:0111347
Synonyms: EBD, Bart type; epidermolysis bullosa dystrophica, Bart type
Parent terms: is a physical disorder; is a autosomal dominant dystrophic epidermolysis bullosa
Evidence codes: IEA electronic annotation

Associated genes (1):
- Col7a1 (collagen type VII alpha 1 chain): implicated via orthology, IEA based on COL7A1 (Hsa)
